Organism: Homo sapiens
Source: ChEA3 tissue library, pancreas
Content: genes co-expressed with the factor in samples of this tissue

Co-expressed genes (300):
RP11-734E19.1, RP11-162A23.5, KRTAP5-2, RPS26P47, RP11-536C10.1, KRASP1, RP11-386M24.4, RP11-566K19.8, RP11-112N19.1, RPL21P66, AC073610.5, RP11-129H15.4, PIGPP3, XXBAC-B562F10.12, CTD-2323K18.2, RPL7P45, ST13P13, RP11-73B8.1, ZNF736P6Y, RP11-177C12.4, RPL21P106, GLUD1P3, CTAGE15, RP11-175B9.3, RPS26P3,
RP11-539G18.1, TOMM20P1, RP11-56H16.1, RP11-23F23.3, RPL21P126, GAPDHP76, AL356289.1, CTD-2119L1.1, RPL23AP18, RPL21P109, ZNF736P5Y, RPL35P9, CDC42P2, RP11-760D2.13, PRELID3BP10, RP11-791G16.4, GS1-309P15.4, TPT1P14, AC006445.7, CTD-2015H6.2, CTB-1I21.2, RPL21P104, PALM2AKAP2, RPL21P110, SLC25A15P2,
SPHAR, RP11-162I7.2, RP11-32B5.2, CTB-50E14.5, RP11-293D9.2, RP11-58H15.3, RP11-1082L8.1, RP11-10F11.2, AC090602.2, RP11-760D2.4, RP11-101E19.8, RP5-1053E7.3, RP1-281H8.3, PIGPP2, HERC2P10, RPL23AP78, RP11-182N22.7, RPL5P26, RAP1BP3, RP11-57B24.2, RP3-472M2.2, IL2, CHCHD3P3, RP11-59H7.1, CDC42P5,
GPATCH11P1, RP13-346H10.2, RPL21P75, CLIC1P1, RP11-341D18.6, ZNF679, SLC25A6P3, RP11-47G4.1, SMARCE1P2, ZNF725P, RP11-813P10.2, RP1-319M7.2, FAM8A3P, ZNF735, RP11-361A23.2, RP11-244N20.7, ADH5P2, AC013429.4, RPL21P129, SKP1P1, ST13P15, RP11-81H14.3, FKBP4P6, NIFKP2, ATP5PBP1,
PTTG1P1, ST13P19, CTB-88F18.2, OR10AE1P, RP11-88E18.1, RP5-837M10.1, FTH1P20, KLHL2P1, RP11-69M1.3, ZFRP1, RPL21P136, FCF1P5, RP11-203L2.3, RP11-665C16.1, RPL21P47, RP11-58A17.2, RP11-372K20.1, HCRTR1, RAP1AP, CNOT7P2, RP11-73M18.11, HIGD1AP14, RP4-607J2.1, RPL23AP50, RP11-569A2.2,
METTL15P3, RP1-102G20.4, ELK2BP, RP11-225N10.3, RP11-84O12.2, AC002519.6, YBX1P3, RNASE8, RP11-274J15.2, RP11-557F20.2, FAM220BP, RP1-101G11.2, ST13P21, RP11-953B20.2, UBE2CP1, RP11-204C16.4, CTD-2122P11.1, CTD-2571L23.9, MAPK6P2, THAP10, BEND3P2, CTC-338M12.13, RP11-629O4.1, NPM1P32, POU4F2,
RP11-336N8.3, ST13P16, HNRNPA1P7, RP11-432B6.3, MAGOH2P, BTBD10P1, RP11-317B3.2, TMED11P, POM121L14P, RHOQP2, HS6ST1P1, HNRNPA1P66, CTD-2272G21.2, IPO7P1, PDLIM1P1, RP11-136C24.1, RPL23AP95, RPL21P42, AC013474.4, RP11-454P7.1, RP4-792G4.3, DYNLT4, RPL23AP52, AC027612.1, VPS26AP1,
RP11-959F10.5, RP11-214J9.1, ADH5P4, CTC-250P20.1, ZNF479, MSTN, NAP1L4P3, RP11-365D23.4, CDK5R1, PDE7B, RP3-509I19.1, HNRNPA1P57, RPS4XP18, RP11-19G24.1, ZNF728, RPS27P14, NACA2, GLULP4, RP5-933K21.2, CTD-3018O17.6, YWHAZP7, RPS6P22, MTND2P32, HNRNPA1P5, SINHCAFP2,
GDI2P1, RP11-136C24.3, BCLAF1P2, VDAC2P1, RP3-355L5.3, RPL23AP73, ST13P10, SAMD7, RP11-444J21.2, RPL21P134, RP3-399J4.1, SYNJ2BP-COX16, RPS26P54, RP11-325E14.2, CTD-2116N17.1, RPL29P33, TFAMP1, TLK1P1, LARP1P1, RP5-1021I20.4, RP11-11C20.1, ATP5F1CP1, CROCCP5, ADAM7, RP3-406A7.3,
RPL21P2, ADH5P3, RBMXP1, RP11-423F24.3, RP11-117N2.2, PCDHGC5, RPL21P103, SINHCAFP1, BNIP3P25, RP11-9D8.1, KRT8P25, NPM1P27, EEF1A1P5, RP11-760D2.7, RGPD4, BTBD10P2, AC092155.1, NPM1P10, HNRNPCP10, CHCHD3P1, ENPP7P12, PDXDC2P, RPL21P43, RP11-492M23.2, RP11-355K23B.1,
ZNF534, RPS27AP2, AC002069.6, RP1-4G17.5, RP3-522P13.1, GGTLC2, RP4-604A21.1, SPATA2P1, RP11-62E14.2, RPL21P133, RPL21P71, RP11-262D11.2, H2BP1, ACSM6, RPL7P58, FTH1P1, RP11-536C10.12, ADGRE4P, RP11-365O16.5, SLC2A3P4, CTD-2036J7.1, AP000436.4, RP11-690D19.1, KRT8P28, RP3-347M6.2,
TCERG1L, AC010412.1, AC022405.1, RPL29P22, TTC23L, RPL21P33, CDC42P6, RPL23AP38, HSPD1P8, MTCYBP14, CTD-2313J17.3, EEF1A1P29, RPL23AP31, TNPO1P3, RP11-340I6.6, SMCO1, CTD-2244C20.1, AC007318.5, CTAGE14P, RP11-430C7.2, RPL7P4, HNRNPA1P43, CTD-2285G11.1, SOBP, RPL17P3

Transcription factor: POU3F1 (POU class 3 homeobox 1)
